Organism: Xenopus tropicalis
Source: Alliance of Genome Resources disease annotations
Evidence codes: IEA electronic annotation

Associated genes (2):
- ifngr2 (interferon gamma receptor 2 (interferon gamma transducer 1), gene 1): implicated via orthology, IEA based on IFNGR2 (Hsa)
- ifngr2.2 (interferon gamma receptor 2 (interferon gamma transducer 1), gene 2): implicated via orthology, IEA based on IFNGR2 (Hsa)

Disease: immunodeficiency 28
A primary immunodeficiency disease characterized by increased susceptibility to mycobacterial disease, high levels of IFNG in the plasma, and absence of cellular response to IFNG that has material basis in homozygous or compound heterozygous mutation in the IFNGR2 gene on chromosome 21q22.11.
Identifier: DOID:0111995
Synonyms: IFNGR2 deficiency; IMD28; immunodeficiency 28, mycobacteriosis; immunodeficiency 28, mycobacteriosis, autosomal recessive; Mendelian susceptibility to mycobacterial diseases due to complete IFNgammaR2 deficiency; Mendelian susceptibility to mycobacterial diseases due to complete interferon gamma receptor 2 deficiency
Parent terms: is a autosomal recessive disease; is a primary immunodeficiency disease
